# Angiotensin I-Converting Enzyme, Benign Serum Increase

Organism: Rattus norvegicus
Source: Rat Genome Database disease ontology annotations
Evidence codes: ISO sequence orthology

Genes annotated directly (1):
- Ace (angiotensin I converting enzyme): ISO from ClinVar PMID:25741868

Identifier: DOID:9008705
Parent terms: is a inherited metabolic disorder
